Organism: Danio rerio
Source: FishEnrichr library Phenotype GeneRIF
Set type: genes linked to the term through PubMed papers that mention both

Genes (9):
smad4a nkx2.7 nkx2-5 nppa isl1a smyd1b pitx2 nppb klf2a

Set: cardiac chamber morphogenesis
